Organism: Homo sapiens
Source: Enrichr library TISSUES Curated 2025
Set type: genes or proteins expressed in a tissue or cell type
Resource: https://tissues.jensenlab.org/Search

Genes (228):
A4GNT, AACS, ABLIM3, ACAD11, ACOT7, ACSL4, ACTG2, ADH7, AIDA, AKAP9, ALDH3A1, AMIGO2, ANKRD36C, ARID1A, ARMC1, ASB13, ASB2, ATF7IP2, ATG16L2, B3GNT3, BACE2, BCAP31, BCHE, BICDL2, BMERB1,
BTBD10, CA7, CACHD1, CADM2, CADPS2, CALCOCO2, CAMKK2, CAPN9, CAPZA1, CBLIF, CCDC80, CCDC88C, CCDC97, CCKAR, CCKBR, CD320, CDC23, CDCA7, CDK5RAP1, CENPQ, CENPW, CEP76, CHGA, CHRFAM7A, CIAO1,
CLPTM1L, CLU, CMAS, CNTD1, CNTLN, COPA, CRISP3, CTNNAL1, CTSE, CYP2C18, DDAH1, DDX19A, DDX19B, DDX55, DENND3, DIABLO, DPYS, DUSP6, EDN2, EFCAB7, EIF3D, ENO1, ERLN, FA2H, FABP1,
FAM234A, FLOT1, FOXA3, FOXO3, GALNT14, GAST, GHRL, GKN1, GKN2, GLP2R, GOLGA4, GOT2, GPHRA, GSDMA, GTF2F1, GTF2H2C, GTF3C6, H2BC12, H3C7, HADHB, HLA-DRB5, HOXB7, HRH2, HSD3B7, HSDL2,
IFI27, IL32, INPP5B, ISOC2, KCMF1, KDELR3, KLRK1, KRTCAP2, KYAT3, LGALS9, LGALS9C, LIPF, LNPK, LRRC2, LRRCC1, LZIC, MAIP1, MAPKAP1, MDM4, MFF, MGAM, MLNR, MPPED2, MRPL35, MS4A12,
MUC5AC, MUC6, MUCL3, MYO15B, NAALADL2, NCBP3, NDFIP1, NHLRC2, NLRP2, NME4, NPTN, NRXN3, NTN4, NXPE2, OLFML3, PARD3B, PGA3, PGA5, PGC, PGGHG, PGM2, PHYKPL, PIK3R6, PLA2G5, PLEKHB1,
PLSCR4, PNPLA7, POPDC2, PPM1B, PPP1R15B, PRICKLE4, PTCD3, PUS7L, RAB11FIP1, REC8, SAXO2, SDC4, SEC11A, SENP1, SEPTIN1, SLC44A2, SLC44A3, SLC44A4, SLC66A3, SLC71A1, SLC9A4, SLC9A8, SLFN13, SMC6, SNX16,
SNX33, SNX7, SPAG16, ST8SIA1, STC1, STEAP4, STK33, SULT1C4, SUMF1, SURF1, SYNGR2, TACR2, TANK, TAOK3, TCEAL6, TFF1, TFF2, THAP1, TJP3, TLCD3A, TMEM106B, TMEM163, TMEM214, TMEM35A, TMEM39A,
TMEM68, TNFAIP8, TNRC6A, TOR3A, TP53I3, TPM2, TRAF1, TSPAN13, TUBD1, UBAP1, UBLCP1, URGCP, USP38, USP47, VIM, VPS45, VSIG1, WDR13, WDR48, WFDC1, WSCD1, YIPF4, ZDHHC14, ZFAND1, ZNF195,
ZNF385B, ZNF438, ZNF616

Gene set: STOMACH
